Disease: Weill-Marchesani syndrome 1
Species: Mus musculus
Database: Alliance of Genome Resources disease annotations
Description: A Weill-Marchesani syndrome that has material basis in homozygous or compound heterozygous mutation in the ADAMTS10 gene on chromosome 19p13.
Identifier: DOID:0061273
Synonyms: ADAMTS10-RELATED CONDITION; WMS1
Parent terms: is a Weill-Marchesani syndrome; is a autosomal recessive disease
Evidence codes: IEA electronic annotation

Associated genes (1):
- Adamts10 (ADAM metallopeptidase with thrombospondin type 1 motif 10): implicated via orthology, IEA based on ADAMTS10 (Hsa)
